Disease: developmental and epileptic encephalopathy 21
Species: Drosophila melanogaster
Database: Alliance of Genome Resources disease annotations
Description: A developmental and epileptic encephalopathy characterized by onset in the first months of life by intractable seizures and severely impaired psychomotor development that has material basis in homozygous or compound heterozygous mutation in the NECAP1 gene on chromosome 12p13.
Identifier: DOID:0080443
Synonyms: DEE21; early infantile epileptic encephalopathy 21; EIEE21; NECAP1-RELATED DISORDER
Parent terms: is a early infantile epileptic encephalopathy; is a autosomal recessive disease; is a developmental and epileptic encephalopathy
Evidence codes: IEA electronic annotation

Associated genes (1):
- CG9132 (uncharacterized protein): implicated via orthology, IEA based on NECAP1 (Hsa)
